# ZIC2 (Zic family zinc finger 2)

Organism: Homo sapiens
Source: ChEA3 tissue library, muscle
Content: genes co-expressed with the factor in samples of this tissue

Co-expressed genes (300):
ZIC5, NKX2-8, HOXD13, RPS2, BARHL2, CRYGD, PARP1, CKMT1B, PDX1, CDC7, RADX, RBM11, MAP7D2, SLAIN1, IRS4, MNX1, FOXB1, HMGN2, SPDYC, SFTA3, RP6-24A23.6, HMX1, RP5-862P8.2, NKX2-4, NMU,
MAGEB2, EXO1, RNF138, DMBX1, NKX2-1, RFC5, UTF1, NKX2-2, CDC25A, PLAC1, CKMT1A, FOXC1, DLX4, DHFR, ZIC3, BEX5, FOXG1, FANCI, KLRG2, RP11-819M15.2, RRP1B, LBR, FOXRED2, YWHAE, PRDM13,
BLM, H2BW1, SCML2, CAMKV, MYBL2, GLA, EN2, NUP210, HMX2, CDT1, GSTM3P1, RFC3, RPS4X, USP1, FANCD2, HEY1, SP9, NUP62CL, NCAPD3, HNRNPA1, SMC1A, DUSP9, CSNK1E, E2F6P4, NUP205,
BCOR, NCAPG2, ASF1B, RNASEH2A, RP11-746P2.3, NKRF, MCM4, CDC6, CD19, CARMIL3, ZWINT, GFI1, TICRR, FANCA, DTL, BEND4, GLB1L2, CDC45, RFC2, MAPK8IP2, RAD54L, SEPTIN3, HDAC1, TP73, CBY2,
MZT1, ALG6, CALCB, RUMY4, AC007919.18, AGK, TIMELESS, HMGN2P31, ANKRD34B, HPRT1, ZBTB33, MCM2, E2F2, AP000936.1, UPF3B, CASP2, NUP133, MIS18A, TOMM20, XRCC6, SERBP1, EEF1G, PTGES3, HAUS6, MCM10,
CDK2, MAD2L1, RAD51AP1, RPL7A, HOXD10, PRELID1P1, NCAPH, GLO1, SRP9, BORA, COCH, LARGE2, MYT1, CCT4, GRID2IP, SLC27A2, DCLRE1A, HMGN2P6, NEMP1, PYGL, RPL4, CRYGFP, DDX12P, RHBDL3, ESPL1,
EDARADD, TROAP, MCM3, DARS2, AD000091.3, EME1, RNF40, RRM2P3, TCOF1, PCNA, GINS1, HMGN1, SYNGR4, RBBP4, JPT2, MCM7, PMAIP1, HOXA5, SNRPB, SASS6, HNRNPA2B1, ERCC6L, PRR14, RAB6D, LIG1,
LMX1B, PRC1, CDCA5, AC091654.7, PRSS30P, NUCKS1, ZNF24, RUMY2, RDM1, POU3F2, BRCA1, SMIM45, HOXB9, CDK1, H1-0, FOXM1, FEN1, CNOT6, DONSON, PABIR2, RPL36A, NUSAP1, SSRP1, HMGN1P35, RECQL4,
PKMYT1, MCM6, FAM199X, DEPDC1, PAICS, RAC3, CDCA7, SMARCD1, PPP1R8, GPRASP2, RP11-22B23.1, PSPC1P2, FIGNL1, CDX2, GEMIN4, RP11-423H2.1, GLDC, POLA2, GMNN, SLC35B4, MSH2, UBA2, ZNF503, RBBP7, MCIDAS,
MDC1, SPINK2, RP11-889L3.4, PHGDH, DACH1, TMEM106C, RPSA, SMC4, CENPH, FMR1, CENPU, TUBA1B, DDX11, FBL, RHOXF1P3, RP11-599J14.2, GPR27, FBXO5, HASPIN, DSN1, ERO1B, SCML1, NHLH2, KRT222, ARF1,
RUMY1, RHOV, NDC1, PRIM1, SNX10, MAP7, CCDC117, AURKB, CSE1L, GTPBP3, PRSS16, OTX1, NUP160, RPL7L1, TMPO, C1QBP, P2RX2, INTS14, ARHGAP19, RFC4, KHDRBS1, RRM1, CCSAP, RCC2, ESX1,
RFWD3, SFXN1, CHTF18, BARX2, PSAT1P1, PRPS1, ARHGEF39, ZCCHC12, VHL, RPL39, YARS1, RPA2, GRK6, NEIL3, DSG2, TOP2A, HSP90AA1, RPL8, KIF4A, TFAM, TUBG1, KIF11, CAMSAP3, MAGEB18, HELLS
